Organism: Rattus norvegicus
Source: miEAA, miRBase Family precursor

microRNAs (9):
- rno-mir-100
- rno-mir-10a
- rno-mir-10b
- rno-mir-125a
- rno-mir-125b-1
- rno-mir-125b-2
- rno-mir-3588
- rno-mir-99a
- rno-mir-99b

microRNA set: mir-10
